lipoma
Mus musculus, Alliance of Genome Resources disease annotations

A cell type benign neoplasm that is composed of lipocytes.

Identifier: DOID:3315
Synonyms: atypical lipoma; atypical lipomas; benign lipomatous tumor; benign tumor of adipose tissue; Fatty Tumor; Hibernoma
Parent terms: is a cell type benign neoplasm; is a connective tissue benign neoplasm; is a Adipose Tissue Neoplasms
Child terms with annotated genes: CLOVES syndrome (1)
Evidence codes: IEA electronic annotation

Associated genes (1):
- Hmga2 (high mobility group AT-hook 2): implicated via orthology, IEA based on HMGA2 (Hsa)

Further genes annotated to more specific terms (1):
Pik3ca
